microRNA set: GO0006950 response to stress
Species: Homo sapiens
Database: miEAA, miRWalk GO mature

microRNAs (120):
- hsa-let-7a-5p
- hsa-let-7b-5p
- hsa-let-7c-5p
- hsa-let-7f-5p
- hsa-miR-1-3p
- hsa-miR-100-5p
- hsa-miR-101-3p
- hsa-miR-106a-5p
- hsa-miR-106b-5p
- hsa-miR-10a-5p
- hsa-miR-10b-5p
- hsa-miR-1180-3p
- hsa-miR-122-5p
- hsa-miR-1226-3p
- hsa-miR-1229-3p
- hsa-miR-124-3p
- hsa-miR-125a-5p
- hsa-miR-125b-5p
- hsa-miR-126-3p
- hsa-miR-128-3p
- hsa-miR-129-5p
- hsa-miR-1296-5p
- hsa-miR-1301-3p
- hsa-miR-130b-3p
- hsa-miR-133a-3p
- hsa-miR-133b
- hsa-miR-140-3p
- hsa-miR-141-3p
- hsa-miR-145-5p
- hsa-miR-146a-5p
- hsa-miR-148a-3p
- hsa-miR-148b-3p
- hsa-miR-149-5p
- hsa-miR-155-5p
- hsa-miR-15a-5p
- hsa-miR-15b-5p
- hsa-miR-16-5p
- hsa-miR-17-3p
- hsa-miR-17-5p
- hsa-miR-181a-5p
- hsa-miR-182-5p
- hsa-miR-183-5p
- hsa-miR-186-5p
- hsa-miR-18a-3p
- hsa-miR-18a-5p
- hsa-miR-191-5p
- hsa-miR-192-5p
- hsa-miR-193a-3p
- hsa-miR-193b-3p
- hsa-miR-196a-5p
- hsa-miR-197-3p
- hsa-miR-199a-3p
- hsa-miR-19a-3p
- hsa-miR-19b-3p
- hsa-miR-200a-3p
- hsa-miR-200b-3p
- hsa-miR-200c-3p
- hsa-miR-204-5p
- hsa-miR-20a-5p
- hsa-miR-21-5p
- hsa-miR-210-3p
- hsa-miR-214-3p
- hsa-miR-215-5p
- hsa-miR-221-3p
- hsa-miR-222-3p
- hsa-miR-23a-3p
- hsa-miR-23b-3p
- hsa-miR-24-3p
- hsa-miR-25-3p
- hsa-miR-26a-5p
- hsa-miR-26b-5p
- hsa-miR-27a-3p
- hsa-miR-27b-3p
- hsa-miR-28-5p
- hsa-miR-296-3p
- hsa-miR-29a-3p
- hsa-miR-29b-3p
- hsa-miR-301b-3p
- hsa-miR-30a-5p
- hsa-miR-30e-5p
- hsa-miR-31-5p
- hsa-miR-320a-3p
- hsa-miR-324-3p
- hsa-miR-324-5p
- hsa-miR-331-3p
- hsa-miR-335-5p
- hsa-miR-33a-5p
- hsa-miR-342-5p
- hsa-miR-346
- hsa-miR-34a-5p
- hsa-miR-361-5p
- hsa-miR-375-3p
- hsa-miR-378a-3p
- hsa-miR-421
- hsa-miR-423-5p
- hsa-miR-424-5p
- hsa-miR-429
- hsa-miR-455-3p
- hsa-miR-484
- hsa-miR-503-5p
- hsa-miR-542-5p
- hsa-miR-598-3p
- hsa-miR-615-3p
- hsa-miR-625-5p
- hsa-miR-652-3p
- hsa-miR-7-5p
- hsa-miR-744-5p
- hsa-miR-760
- hsa-miR-766-3p
- hsa-miR-769-5p
- hsa-miR-877-5p
- hsa-miR-9-5p
- hsa-miR-92a-3p
- hsa-miR-92b-3p
- hsa-miR-93-3p
- hsa-miR-93-5p
- hsa-miR-96-5p
- hsa-miR-98-5p
- hsa-miR-99b-3p
- hsa-miR-99b-5p
